Solute carrier family 16 (SLC16)
Homo sapiens, HGNC gene groups

References: PMID:23506875.

Identifier: HGNC group 2168
Parent terms: subgroup of Solute carrier families (SLC)

Members (14):
SLC16A10, SLC16A1, SLC16A11, SLC16A7, SLC16A9, SLC16A6, SLC16A13, SLC16A3, SLC16A2, SLC16A4, SLC16A14, SLC16A5, SLC16A8, SLC16A12
